Organism: Homo sapiens
Source: KEA3, mentha library
Content: binding partners from mentha

Interacting proteins (19):
ACTC1 ATAD3A CDK5 CDK5R1 DNAJA1 DNAJA3 DPM1 HSPB1 P4HA1 PPP1CA PPP1CC RCN1 SLC25A1 SLC25A11 SLC25A12 SLC25A13 SLC25A22 SSR4 STK39

Kinase: AATK (lemur tail kinase 1)
